CREB3L3 (cAMP responsive element binding protein 3 like 3)
Homo sapiens, ChEA3 tissue library, retina

Content: genes co-expressed with the factor in samples of this tissue

Co-expressed genes (300):
GLRA1 IGHVIII-44 BAGE5 TCP10L2 SIAH3 GIMAP3P LOC401913 CYP17A1 SPATA31F2P RP11-34H11.6 CYP2C19 NDP KRTAP3-2 CCL15 ZDHHC14 OR8G5 OR6N1 MORC1 FOXI1 SAXO1 DSCR8 AC019206.1 RCBTB2P1 NANOGP6 PIGPP3
RP11-472G23.3 DEFB118 RP11-321E2.5 AF121897.4 AF238380.8 TRBV6-9 RP11-54C4.2 RP11-1360M22.10 KRTAP10-7 OR6S1 MTND5P31 TP53TG3 C22orf42 AQP8 RP11-296L22.7 NPAP1P3 AC013403.13 CTD-2355J17.2 SPATA31E3P KRTAP9-3 ELL2P3 OR5BD1P IGKV1OR1-1 TRAV8-5 SCGB1D1
VN2R9P GLYCAM1 RP11-492C2.1 SIGLEC31P OR7A15P RP11-404K5.2 RP11-173M1.3 PHKBP2 KRTAP16-1 REG1CP OR8S21P PRAMEF14 RP11-285M22.2 MTND1P6 KIR2DS4 OR2T11 VN1R68P PRAMEF8 GATA4 RP5-1068H6.1 RP11-93H10.1 OR10D4P OR14I1 LACRT RP11-332P22.2
MAGEA1 OR2N1P RP11-158D2.1 OR2V1 LINC02914 RETNLB MTCO3P18 AC144838.2 SULT6B1 KNG1 CHIAP1 Z84721.4 IGLV3-17 RBMY1A1 KSR2 ABC7-481722F1.1 OR56A4 OR5B21 OR2H5P ERICH4 CTD-3020H12.3 RP11-506B6.5 WFDC6 CST5 RP11-686D22.10
CYP2A7 RP11-324J13.3 RP11-56P9.10 CTD-2008O4.1 KRT73 AC073135.4 SALL1P1 ECEL1P2 OR51A3P RP11-593F5.1 RP11-646E18.3 AMMECR1LP1 MYL3 OR11M1P CTD-2343P13.1 PRAMEF15 CTC-457E21.7 RP1-43O17.2 CRP RP11-638L3.2 PABPC1P9 ATP5MC1P7 OR11H5P SCGB1D4 AC073465.2
FAM166AP7 RP11-419M24.2 MAGEB16 MTCO3P20 OR11L1 OR1M1 OR7G3 OR4A17P OR5AP2 IL36RN TAS2R62P OR51L1 GC RP11-12D5.6 AC005255.6 CST11 MAPK6P2 KCNA10 IL25 GPR31 OR2H1 RP11-93B21.1 RP13-526J3.1 C9 OR10C1
OR4A50P PRNT RP11-564H18.1 NPAP1P4 CTD-2060F24.1 OR5M6P RP11-632K20.6 KRT2 RP3-399J4.1 LYPD5 TXNL1P1 CDY19P OR2AP1 AK6P2 RP4-799G3.2 IGHV3-76 CIMIP4 KIR2DL2 OR7A11P OR4X2 PRAMEF10 BTF3L4P4 OR10D5P ACE3P RBMY1F
RP11-960H2.2 CDY12P CDY13P OR13K1P OR7E8P EEF1DP6 OR10R2 IGHV3-38 RP11-137P24.5 OR4K12P RP11-1006G14.5 KRTAP23-1 USP17L23 KRTAP20-3 MAGEB6B OR4Q2 RP11-589F4.2 TRAV12-2 HSFY1P1 OR5W1P TOMM22P3 WASF5P RP11-6B19.3 RP11-740C1.2 IGHV3-79
PRAMEF31P OR56A7P AC006335.10 AC004866.3 OR1S1 OR2J2 CCR2 RP11-93O17.1 AC069513.1 CTD-3187F8.15 FRG2DP KRTAP13-2 RP1-269O5.3 RP11-719L21.1 COX6B1P7 IGHVII-53-1 IGHVIII-67-4 PRAMEF29P RP11-556I14.3 DEFB106A MTHFD2P4 PANX3 CTA-369K23.1 AE000658.25 RPL23P10
RP11-529I21.2 OR51A7 SPATA31F1 MTCYBP15 DPPA3P2 MTCO2P6 MTND5P17 RP11-51L5.1 KCNJ1 CAPNS1P1 GAPDHP17 HCG19P SLC9B1P2 CTD-2267G17.2 AC006548.26 RP11-397D21.1 OR11I1P OR7E97P RP5-1059H15.1 RP11-353J17.3 RBPJP7 OR52K2 MUCL1 MTND2P11 RP11-1217F2.21
RP3-468B3.4 RP11-415D17.1 OR51A8P KRT77 GAPDHP47 GRXCR2 PRM1 OR5AP1P RP11-96K14.1 LLNLF-191E4.2 RP11-17E15.1 OR7A3P ELL2P4 FADS2B AGGF1P9 TCP11X3P ZYXP1 OR8A2P KRT75 RFPL3 UBE2Q2P8 OR2U1P SLC17A2 RP11-728D14.6 MRPL57P6
RP11-796L2.1 RP11-428G5.4 REG3A NIPA2P2 FRG2HP RP11-182E14.1 PSMC1P6 RPL29P2 IFNWP15 IGHV3-36 UQCRHP1 DNTT IGLV3-16 RP11-294C11.11 PRR13P4 MTCYBP9 RP11-632K21.3 MRPS33P3 RP13-177J6.4 RP11-928F19.3 RP3-357I16.1 ELOCP15 ELOCP35 ELOCP8 OR5M5P
